GO term: NAD binding
Species: Homo sapiens
Database: Gene Ontology annotations
Description: Binding to nicotinamide adenine dinucleotide, a coenzyme involved in many redox and biosynthetic reactions; binding may be to either the oxidized form, NAD+, or the reduced form, NADH.
Identifier: GO:0051287
Synonyms: nicotinamide adenine dinucleotide binding
Parent terms: is a adenyl nucleotide binding
Child terms with annotated genes: NAD+ binding (19); NADH binding (4)
Aspect: molecular function
Evidence codes: IBA biological aspect of ancestor; IDA direct assay; IEA electronic annotation; IPI physical interaction; ISS sequence or structural similarity; TAS traceable author statement

Genes annotated directly (11):
- SORD (sorbitol dehydrogenase): enables, IDA PMID:12962626
- NUDT6 (nudix hydrolase 6): enables, IBA
- ALDH1B1 (aldehyde dehydrogenase 1 family member B1): enables, ISS PMID:12693930
- NNT (nicotinamide nucleotide transhydrogenase): enables, TAS PMID:10673423
- HPGD (15-hydroxyprostaglandin dehydrogenase): enables, IDA PMID:10198228; IDA PMID:15581601
- ALDH2 (aldehyde dehydrogenase 2 family member): enables, ISS PMID:12693930
- CTBP1 (C-terminal binding protein 1): enables, IDA PMID:12419229; IEA; ISS
- ALDH1A1 (aldehyde dehydrogenase 1 family member A1): enables, ISS PMID:12693930
- ADH4 (alcohol dehydrogenase 4 (class II), pi polypeptide): enables, IDA PMID:10407146
- BDH2 (3-hydroxybutyrate dehydrogenase 2): enables, IDA PMID:16380372
- ME1 (malic enzyme 1): enables, TAS PMID:7622060; IEA

Genes annotated directly: enables, IEA (25):
- AOX1 (aldehyde oxidase 1)
- CTBP2 (C-terminal binding protein 2)
- GAPDH (glyceraldehyde-3-phosphate dehydrogenase)
- GAPDHS (glyceraldehyde-3-phosphate dehydrogenase, spermatogenic)
- GLYR1 (glyoxylate reductase 1 homolog)
- GPD1 (glycerol-3-phosphate dehydrogenase 1)
- GPD1L (glycerol-3-phosphate dehydrogenase 1 like)
- GRHPR (glyoxylate and hydroxypyruvate reductase)
- HIBADH (3-hydroxyisobutyrate dehydrogenase)
- HSD11B2 (hydroxysteroid 11-beta dehydrogenase 2)
- IDH1 (isocitrate dehydrogenase (NADP(+)) 1)
- IDH2 (isocitrate dehydrogenase (NADP(+)) 2)
- IDH3A (isocitrate dehydrogenase (NAD(+)) 3 catalytic subunit alpha)
- IDH3B (isocitrate dehydrogenase (NAD(+)) 3 non-catalytic subunit beta)
- IDH3G (isocitrate dehydrogenase (NAD(+)) 3 non-catalytic subunit gamma)
- LDHB (lactate dehydrogenase B)
- ME2 (malic enzyme 2)
- ME3 (malic enzyme 3)
- NDUFS2 (NADH:ubiquinone oxidoreductase core subunit S2)
- NDUFV1 (NADH:ubiquinone oxidoreductase core subunit V1)
- PARP1 (poly(ADP-ribose) polymerase 1)
- PHGDH (phosphoglycerate dehydrogenase)
- SIRT2 (sirtuin 2)
- SIRT4 (sirtuin 4)
- UGDH (UDP-glucose 6-dehydrogenase)

Complexes and other annotated entities (1):
- Mitochondrial isocitrate dehydrogenase complex (NAD+): enables, IPI PMID:14555658

Further genes annotated to more specific terms (19):
SIRT3, RNLS, SIRT6, HADHA, QDPR, HSD17B8, PARP14, EHHADH, CRYL1, PARP15, HADH, AIFM1, SIRT5, ALDH1A3, GLUD1, SIRT1, UXS1, ALDH9A1, SIRT7
